# positive regulation of mast cell activation

Organism: Mus musculus
Source: Gene Ontology annotations
Aspect: biological process
Evidence codes: IBA biological aspect of ancestor; IDA direct assay; IEA electronic annotation; ISO sequence orthology

Any process that activates or increases the frequency, rate, or extent of mast cell activation.

Genes annotated directly (10):
- Crlf2 (cytokine receptor-like factor 2): involved in, ISO
- Cftr (CF transmembrane conductance regulator): involved in, ISO
- Tslp (thymic stromal lymphopoietin): involved in, ISO
- Nectin2 (nectin cell adhesion molecule 2): involved in, IEA; ISO
- Timd2 (T cell immunoglobulin and mucin domain containing 2): involved in, IBA
- Cd300lb (CD300 molecule like family member B): acts upstream of or within, IDA PMID:20566714
- Timd5 (T cell immunoglobulin and mucin domain containing 5): involved in, IBA
- Timd6 (T cell immunoglobulin and mucin domain containing 6): involved in, IBA
- Cd226 (CD226 antigen): involved in, IEA; ISO
- Havcr1 (hepatitis A virus cellular receptor 1): acts upstream of or within, IDA PMID:20566714 | involved in, IBA

Further genes annotated to more specific terms (2):
Nr4a3 Sphk2

Identifier: GO:0033005
Parent terms: is a positive regulation of leukocyte activation; is a regulation of mast cell activation
Regulates: positively regulates mast cell activation
Child terms with annotated genes: positive regulation of mast cell activation involved in immune response (1); positive regulation of mast cell activation by Fc-epsilon receptor signaling pathway (1)
